# Paramyxoviridae Infections

Organism: Rattus norvegicus
Source: Rat Genome Database disease ontology annotations
Evidence codes: ISO sequence orthology

Infections with viruses of the family PARAMYXOVIRIDAE. This includes MORBILLIVIRUS INFECTIONS; RESPIROVIRUS INFECTIONS; PNEUMOVIRUS INFECTIONS; HENIPAVIRUS INFECTIONS; AVULAVIRUS INFECTIONS; and RUBULAVIRUS INFECTIONS.

Genes annotated directly (3):
- Ccl5 (C-C motif chemokine ligand 5): ISO PMID:20182399
- Cx3cl1 (C-X3-C motif chemokine ligand 1): ISO PMID:20053825
- Cxcl9 (C-X-C motif chemokine ligand 9): ISO PMID:20182399

Further genes annotated to more specific terms (75):
- Ace (angiotensin I converting enzyme)
- Ace2 (angiotensin converting enzyme 2)
- Aicda (activation-induced cytidine deaminase)
- B2m (beta-2 microglobulin)
- Ccl1 (C-C motif chemokine ligand 1)
- Ccl11 (C-C motif chemokine ligand 11)
- Ccl17 (C-C motif chemokine ligand 17)
- Ccl28 (C-C motif chemokine ligand 28)
- Ccr5 (C-C motif chemokine receptor 5)
- Cd1d1 (CD1d1 molecule)
- Cd274 (CD274 molecule)
- Cd28 (Cd28 molecule)
- Cd46 (CD46 molecule)
- Cftr (CF transmembrane conductance regulator)
- Cx3cr1 (C-X3-C motif chemokine receptor 1)
- Cxcl1 (C-X-C motif chemokine ligand 1)
- Cxcl10 (C-X-C motif chemokine ligand 10)
- Cxcr3 (C-X-C motif chemokine receptor 3)
- Dnase1 (deoxyribonuclease 1)
- Gc (vitamin D binding protein)
- Icam1 (intercellular adhesion molecule 1)
- Ifng (interferon gamma)
- Ifnl1 (interferon, lambda 1)
- Il10 (interleukin 10)
- Il13 (interleukin 13)
- Il17a (interleukin 17A)
- Il18 (interleukin 18)
- Il1rl1 (interleukin 1 receptor-like 1)
- Il21 (interleukin 21)
- Il21r (interleukin 21 receptor)
- Il27 (interleukin 27)
- Il2ra (interleukin 2 receptor subunit alpha)
- Il33 (interleukin 33)
- Il5 (interleukin 5)
- Il5ra (interleukin 5 receptor subunit alpha)
- Il6 (interleukin 6)
- Il9 (interleukin 9)
- Irf1 (interferon regulatory factor 1)
- Marco (macrophage receptor with collagenous structure)
- Mavs (mitochondrial antiviral signaling protein)
- Mill1 (MHC I like leukocyte 1)
- Mir21 (microRNA 21)
- Mmp2 (matrix metallopeptidase 2)
- Mmp9 (matrix metallopeptidase 9)
- Muc1 (mucin 1, cell surface associated)
- Muc5ac (mucin 5AC, oligomeric mucus/gel-forming)
- Mx1 (MX dynamin like GTPase 1)
- Ngf (nerve growth factor)
- Ngfr (nerve growth factor receptor)
- Nos2 (nitric oxide synthase 2)
- Pdcd1 (programmed cell death 1)
- Pde12 (phosphodiesterase 12)
- Ppia (peptidylprolyl isomerase A)
- Ripk3 (receptor-interacting serine-threonine kinase 3)
- Rsad2 (radical S-adenosyl methionine domain containing 2)
- RT1-M3-1 (RT1 class Ib, locus M3, gene 1)
- Sarm1 (sterile alpha and TIR motif containing 1)
- Scgb1a1 (secretoglobin family 1A member 1)
- Sftpa1 (surfactant protein A1)
- Sftpb (surfactant protein B)
- Sftpc (surfactant protein C)
- Sftpd (surfactant protein D)
- Tac1 (tachykinin, precursor 1)
- Tacr1 (tachykinin receptor 1)
- Ticam1 (TIR domain containing adaptor molecule 1)
- Tlr2 (toll-like receptor 2)
- Tlr3 (toll-like receptor 3)
- Tlr4 (toll-like receptor 4)
- Tlr6 (toll-like receptor 6)
- Tlr7 (toll-like receptor 7)
- Tlr8 (toll-like receptor 8)
- Tnf (tumor necrosis factor)
- Trem2 (triggering receptor expressed on myeloid cells 2)
- Tslp (thymic stromal lymphopoietin)
- Tyrobp (transmembrane immune signaling adaptor Tyrobp)

Identifier: DOID:9007244
Synonyms: Parainfluenza; Parainfluenza Virus Infection; Parainfluenza Virus Infections; Paramyxoviridae Infection
Parent terms: is a Mononegavirales Infections
Child terms with annotated genes: Morbillivirus Infections (7); Pneumovirinae infections (68); Respirovirus Infections (4)
